Organism: Xenopus laevis
Source: Gene Ontology annotations
Aspect: molecular function
Evidence codes: IEA electronic annotation

Genes annotated directly (2):
- phyh.L: enables, IEA
- phyh.S: enables, IEA

GO term: phytanoyl-CoA dioxygenase activity
Catalysis of the reaction: 2-oxoglutarate + O2 + phytanoyl-CoA = 2-hydroxyphytanoyl-CoA + CO2 + succinate.
Identifier: GO:0048244
Parent terms: is a 2-oxoglutarate-dependent dioxygenase activity
